CBC632 (AKAP13)
Homo sapiens, Harmonizome dataset NURSA Protein Complexes

Set type: protein complex
Association: protein-protein complex associations by identification of protein in complex recovered using IP-MS
Measurement: protein complex by immuno-precipitation followed by mass spectrometry

Genes (267):
ACTG1, ACTG2, ACTL6A, ACTR5, ADAM15, ADAMTS14, AFDN, AKAP13, AKAP8L, ALYREF, ANKZF1, ANXA2, ARHGEF18, ARHGEF2, ARHGEF28, C19orf47, CAND1, CAPN1, CAST, CAVIN1, CAVIN2, CCNT1, CCT2, CCT3, CCT4,
CDC5L, CEP170, CEP43, CRMP1, CSNK1A1, DARS1, DCD, DDX17, DDX20, DDX21, DDX39A, DDX3Y, DDX41, DDX5, DDX52, DDX6, DKC1, DMAP1, DPYSL2, DPYSL3, DSP, EDC4, EEF1A1, EEF1A2, EEF1G,
EIF3B, EIF3CL, EIF3G, EIF3I, EIF4A2, EIF4A3, EIF5B, ELAVL1, ELOA, ELP4, ELP6, EMG1, EPRS1, EXOSC10, EXOSC2, EXOSC6, EXOSC8, EXOSC9, FHL3, FLACC1, FNBP4, G3BP1, GAR1, GATAD2B, GRB10,
GTF2I, H1-10, HDAC1, HEATR1, HNRNPF, HNRNPH1, HNRNPK, HNRNPM, HNRNPU, HRNR, HSP90AA1, HSP90AB1, HSPA1B, HSPA2, HSPA5, HSPA6, HSPA8, HSPB1, HTATSF1, IARS1, INO80, IQGAP1, JADE1, JMJD1C, JRK,
KARS1, KCTD3, KHSRP, KIF13A, KIF23, KIFC1, LARS1, LMNA, MAD1L1, MAGED2, MAP1A, MAP6, MAP7, MAPK8IP3, MATR3, MCTP2, MITD1, MKI67, MRE11, MTA1, MTA2, MTA3, MTREX, NAT10, NBN,
NDRG1, NES, NFE2L1, NFKB1, NFRKB, NONO, NOP2, NPM1, NUCLEOLIN, NUMA1, NUP153, OTOF, OTUD4, PABPC1, PABPC4, PARP1, PBRM1, PCBP1, PCBP2, PCBP3, PCNT, PCSK9, PDXDC1, PHGDH, PIGU,
PKP3, PLS1, POLDIP3, POLR1A, POLR1B, POLR1C, POLR1E, POLR1G, POLR2E, PPAT, PPP1R21, PRDX1, PRDX2, PRKAR2A, PRPF19, PSMA5, PSME1, PSME2, PTBP1, PWWP2A, QKI, RACGAP1, RAD50, RANGAP1, RARS1,
RBBP7, RBM23, RBM39, RBSN, RCCD1, RFC1, RFC2, RFC3, RFC4, RFC5, RIF1, RPA1, RPL10A, RPL11, RPL13, RPL4, RPL7A, RPL8, RPLP0, RPLP1, RPRD2, RPS2, RPS27A, RPS3, RPS6,
RPS8, RRBP1, RUVBL1, RUVBL2, SACK1G, SEPTIN6, SEPTIN9, SF3B1, SFPQ, SFXN4, SHKBP1, SMARCA4, SMARCA5, SMARCE1, SNRNP200, SP1, SPACA7, SPAG9, SPATS2, SPOUT1, SRP14, SRRM2, SYCP2L, TARDBP, TBCK,
TBL3, TCOF1, TFIP11, TLK2, TMPO, TNIP2, TOP2A, TOP2B, TRIM21, TRIM28, TRIM29, TRIP13, TSLIG3C, TTN, TUBA1B, TUBA1C, TUBA3E, TUBA4A, TUBB, TUBB2A, TUBB4B, TUBB6, TUBB7P, TXLNA, U2AF1,
UBA52, UBQLN1, UGT2B15, UTY, VIM, VPS45, WRNIP1, XPO1, YBX1, YEATS2, YWHAB, YWHAE, YWHAG, YWHAQ, YWHAZ, ZFC3H1, ZZZ3
